Organism: Gallus gallus
Source: Gene Ontology annotations
Aspect: cellular component
Evidence codes: IEA electronic annotation

Genes annotated directly (1):
- CAMK1G: part of, IEA

GO term: calcium- and calmodulin-dependent protein kinase complex
An enzyme complex which in eukaryotes is composed of four different chains: alpha, beta, gamma, and delta. The different isoforms assemble into homo- or heteromultimeric holoenzymes composed of 8 to 12 subunits. Catalyzes the phosphorylation of proteins to O-phosphoproteins.
Identifier: GO:0005954
Synonyms: calcium/calmodulin-dependent protein kinase complex; CAMK2
Parent terms: is a intracellular protein-containing complex; is a catalytic complex
